CDK12 (cyclin dependent kinase 12)
Homo sapiens, KEA3, mentha library

Content: binding partners from mentha

Interacting proteins (43):
- ACAA1 (acetyl-CoA acyltransferase 1)
- BARD1 (BRCA1 associated RING domain 1)
- BCLAF1 (BCL2 associated transcription factor 1)
- CCNK (cyclin K)
- CDK13 (cyclin dependent kinase 13)
- CDK20 (cyclin dependent kinase 20)
- CDK9 (cyclin dependent kinase 9)
- CDX1 (caudal type homeobox 1)
- CLK1 (CDC like kinase 1)
- EGLN3 (egl-9 family hypoxia inducible factor 3)
- ELAVL1 (ELAV like RNA binding protein 1)
- ELOA (elongin A)
- EWSR1 (EWS RNA binding protein 1)
- FGF8 (fibroblast growth factor 8)
- IPPK (inositol-pentakisphosphate 2-kinase)
- JUN (Jun proto-oncogene, AP-1 transcription factor subunit)
- KRT31 (keratin 31)
- KRT32 (keratin 32)
- KRT85 (keratin 85)
- KRTAP9-3 (keratin associated protein 9-3)
- LASP1 (LIM and SH3 protein 1)
- MAP4K4 (mitogen-activated protein kinase kinase kinase kinase 4)
- MGMT (O-6-methylguanine-DNA methyltransferase)
- PAXIP1 (PAX interacting protein 1)
- PCGF1 (polycomb group ring finger 1)
- PIN1 (peptidylprolyl cis/trans isomerase, NIMA-interacting 1)
- PRPF4 (pre-mRNA splicing tri-snRNP complex factor PRPF4)
- PRPF40A (pre-mRNA processing factor 40A)
- RBM39 (RNA binding motif protein 39)
- RNPS1 (RNA binding protein with serine rich domain 1)
- RPL14 (ribosomal protein L14)
- RPL37A (ribosomal protein L37a)
- RPS14 (ribosomal protein S14)
- RRS1 (regulator of ribosome synthesis 1)
- SCAF4 (SR-related CTD associated factor 4)
- SNW1 (SNW domain containing 1)
- SRPK2 (SRSF protein kinase 2)
- SRRM2 (serine/arginine repetitive matrix 2)
- SUPT16H (SPT16 homolog, facilitates chromatin remodeling subunit)
- TRIM24 (tripartite motif containing 24)
- VPS51 (VPS51 subunit of GARP complex)
- ZNF2 (zinc finger protein 2)
- ZNF606 (zinc finger protein 606)
